Disease: ophthalmoplegia
Species: Danio rerio
Database: Alliance of Genome Resources disease annotations
Description: Paralysis of one or more of the ocular muscles due to disorders of the eye muscles, neuromuscular junction, supporting soft tissue, tendons, or innervation to the muscles.
Identifier: DOID:539
Synonyms: External Ophthalmoplegia; external ophthalmoplegias; extraocular muscle paralysis; eye movement paralysis; Internal Ophthalmoplegia; Internal Ophthalmoplegias
Parent terms: is a ocular motility disease; is a Paralysis
Child terms with annotated genes: Wieacker-Wolff syndrome (1); mitochondrial DNA depletion syndrome 11 (1); congenital fibrosis of the extraocular muscles (11); congenital myopathy 6 (13); congenital myopathy 1B (2); sensory ataxic neuropathy, dysarthria, and ophthalmoparesis (1); IVIC syndrome (1); distal arthrogryposis type 5 (2); chronic progressive external ophthalmoplegia (15); progressive supranuclear palsy (12)
Evidence codes: IEA electronic annotation

Associated genes (2):
- kars1 (lysyl-tRNA synthetase 1): implicated via orthology, IEA based on KRS1 (Sce)
- myf5 (myogenic factor 5): implicated via orthology, IEA based on MYF5 (Hsa)

Further genes annotated to more specific terms (58):
tubb4bl, maptb, twnk, myhz1.1, phox2a, ryr1a, si:dkey-11f4.7, myhz2, piezo1, myhz1.1l, smyhc1, rnaseh1, zgc:101040, top3a, sall4, ogg1, tk2, zgc:65894, dguok, slc25a4, dna2, myh7, mgme1, tubb4bb, rrm1,
si:rp71-1f1.5, map2k6, si:dkey-251i10.1, tubb5, tardbpb, zgc:103601, polg2, kif21a, sod1, tfam, myh6, slc25a5, ackr3a, tubb2, myhc4, si:dkey-78a14.5, myhz1.2, si:dkey-78a14.4, myh7l, mapta, rrm2b, smyhc2, tubb2b, zc4h2, tardbpa,
tubb4ba, smyhc3, myhb, myhz1.3, ryr1b, slc25a6, ackr3b, polg
